Chronic purulent otitis media
Homo sapiens, DisGeNET, all sources

UMLS: C0271454
Class: Disease or Syndrome

Score below 0.1, mostly text-mined (9):
TLR2, CAT, FGF7, HMGB1, IL6, TLR4, TLR5, SLC9A6, TLR9
